Organism: Xenopus tropicalis
Source: Alliance of Genome Resources disease annotations
Evidence codes: IEA electronic annotation

Associated genes (1):
- inpp5k (inositol polyphosphate-5-phosphatase K): implicated via orthology, IEA based on INPP5K (Hsa), inpp5ka (Dre)

Disease: congenital muscular dystrophy with cataracts and intellectual disability
A congenital muscular dystrophy characterized by onset of progressive muscle weakness in early childhood with autosomal recessive inheritance that has material basis in homozygous or compound heterozygous mutation in the INPP5K gene (607875) on chromosome 17p13.
Identifier: DOID:0080197
Synonyms: congenital muscular dystrophy with cataracts and impaired intellectual development; MDCCAID
Parent terms: is a congenital muscular dystrophy; is a autosomal recessive disease; is a intellectual disability; is a limb-girdle muscular dystrophy; is a cataract
